Disease: autosomal recessive limb-girdle muscular dystrophy type 2G
Species: Xenopus tropicalis
Database: Alliance of Genome Resources disease annotations
Description: An autosomal recessive limb-girdle muscular dystrophy that has material basis in mutation in the gene encoding telethonin (TCAP).
Identifier: DOID:0110281
Synonyms: LGMD2G; limb-girdle muscular dystrophy due to telethonin deficiency; muscular dystrophy, limb-girdle, type 2G
Parent terms: is a autosomal recessive limb-girdle muscular dystrophy
Evidence codes: IEA electronic annotation

Associated genes (1):
- tcap (titin-cap): implicated via orthology, IEA based on TCAP (Hsa), Tcap (Mmu)
